Gene set: mcm4
Organism: Homo sapiens
Source: Harmonizome dataset GeneRIF Biological Term Annotations
Set type: biological term
Association: gene-biological term associations from literature-supported statements describing functions of genes
Measurement: association by literature curation
minichromosome maintenance complex component 4. The protein encoded by this gene is one of the highly conserved mini-chromosome maintenance proteins (MCM) that are essential for the initiation of eukaryotic genome replication. The hexameric protein complex formed by MCM proteins is a key component of the pre-replication complex (pre_RC) and may be involved in the formation of replication forks and in the recruitment of other DNA replication related proteins. The MCM complex consisting of this protein and MCM2, 6 and 7 proteins possesses DNA helicase activity, and may act as a DNA unwinding enzyme. The phosphorylation of this protein by CDC2 kinase reduces the DNA helicase activity and chromatin binding of the MCM complex. This gene is mapped to a region on the chromosome 8 head-to-head next to the PRKDC/DNA-PK, a DNA-activated protein kinase involved in the repair of DNA double-strand breaks. Alternatively spliced transcript variants encoding the same protein have been reported. [provided by RefSeq, Jul 2008] (NCBI Entrez Gene Database, 4173)

Genes (10):
- EIF3A (eukaryotic translation initiation factor 3 subunit A)
- CDC7 (cell division cycle 7)
- CDK2 (cyclin dependent kinase 2)
- CDK4 (cyclin dependent kinase 4)
- MCM4 (minichromosome maintenance complex component 4)
- RPN2 (ribophorin II)
- MCM3 (minichromosome maintenance complex component 3)
- CDK1 (cyclin dependent kinase 1)
- MCM2 (minichromosome maintenance complex component 2)
- CDC45 (cell division cycle 45)
